Organism: Homo sapiens
Source: miEAA, miRTarBase mature

microRNAs (3):
- hsa-miR-1-3p
- hsa-miR-128-3p
- hsa-miR-155-5p

microRNA set: FUBP3
